ZFP41 (Homo sapiens): relations recorded in curated interaction databases

ZFP41 interacts with AGRN (IntAct/BioGRID) [PMID 26186194, 28514442]; AKAP1 (IntAct/BioGRID) [PMID 26186194, 28514442, 33961781]; ARIH1 (IntAct/BioGRID) [PMID 26186194, 28514442, 33961781]; ARIH2 (BioGRID) [PMID 26186194]; ARK2N (IntAct/BioGRID) [PMID 26186194, 28514442, 33961781]; CNRIP1 (IntAct/BioGRID) [PMID 26186194, 28514442, 33961781]; CRELD2 (BioGRID) [PMID 26186194, 33961781]; FBLN1 (IntAct/BioGRID) [PMID 26186194, 28514442, 33961781]; FBLN5 (IntAct/BioGRID) [PMID 28514442, 33961781]; FBN1 (IntAct/BioGRID) [PMID 26186194, 28514442, 33961781]; FBN2 (IntAct/BioGRID) [PMID 26186194, 28514442, 33961781]; FRAS1 (IntAct/BioGRID) [PMID 26186194, 28514442, 33961781]; GRN (IntAct/BioGRID) [PMID 26186194, 28514442, 33961781]; GYG1 (BioGRID) [PMID 26186194]; GYS1 (BioGRID) [PMID 26186194]; JOSD2 (BioGRID) [PMID 33961781]; KBTBD6 (BioGRID) [PMID 26186194]; KBTBD7 (IntAct/BioGRID) [PMID 26186194, 28514442, 33961781]; KRTAP10-7 (IntAct/BioGRID) [PMID 32296183]; LDLR (IntAct/BioGRID) [PMID 26186194, 28514442, 33961781]; LIMA1 (IntAct/BioGRID) [PMID 26186194, 28514442, 33961781]; LLPH (IntAct/BioGRID) [PMID 32296183]; LRP1 (IntAct/BioGRID) [PMID 26186194, 28514442, 33961781]; LRP1B (IntAct/BioGRID) [PMID 26186194, 28514442, 33961781]; LRP2 (IntAct/BioGRID) [PMID 26186194, 28514442, 33961781].
ZFP41 interacts with LRP4 (IntAct/BioGRID) [PMID 26186194, 28514442, 33961781]; LTBP1 (IntAct/BioGRID) [PMID 26186194, 28514442, 33961781]; LTBP4 (IntAct/BioGRID) [PMID 26186194, 28514442, 33961781]; MFAP1 (IntAct/BioGRID) [PMID 32296183]; MPRIP (IntAct/BioGRID) [PMID 26186194, 28514442, 33961781]; MRTO4 (IntAct/BioGRID) [PMID 26186194, 28514442, 33961781]; NCL (BioGRID) [PMID 32296183]; NDUFA2 (BioGRID) [PMID 26186194]; NELL2 (IntAct/BioGRID) [PMID 26186194, 28514442, 33961781]; NOTCH2 (IntAct/BioGRID) [PMID 26186194, 28514442, 33961781]; NOTCH3 (IntAct/BioGRID) [PMID 26186194, 28514442, 33961781]; PPP1R10 (IntAct/BioGRID) [PMID 26186194, 28514442, 33961781]; PRRC2C (BioGRID) [PMID 26186194]; PYGB (IntAct/BioGRID) [PMID 26186194, 28514442, 33961781]; PYGL (IntAct/BioGRID) [PMID 26186194, 28514442, 33961781]; RAD18 (IntAct/BioGRID) [PMID 26186194, 28514442, 33961781]; RAI14 (IntAct/BioGRID) [PMID 26186194, 28514442]; SAFB (BioGRID) [PMID 26186194]; SAFB2 (IntAct/BioGRID) [PMID 26186194, 28514442, 33961781]; SETD7 (BioGRID) [PMID 26186194]; SF1 (BioGRID) [PMID 26186194]; SINHCAF (IntAct/BioGRID) [PMID 32296183]; SORL1 (IntAct/BioGRID) [PMID 26186194, 28514442, 33961781]; TRIM25 (BioGRID) [PMID 29117863]; UBE2O (IntAct/BioGRID) [PMID 26186194, 28514442, 33961781].
ZFP41 interacts with UBL5 (IntAct/BioGRID) [PMID 32296183]; VIRMA (BioGRID) [PMID 29507755]; ZC3H4 (IntAct/BioGRID) [PMID 26186194, 28514442, 33961781]; ZFP91 (BioGRID) [PMID 32296183]; ZNF485 (IntAct/BioGRID) [PMID 32296183].